# PMC3696556 F5

Organism: Homo sapiens
Source: Enrichr library PFOCR Pathways 2023
Set type: genes read from a pathway figure of a published paper
Resource: https://pfocr.wikipathways.org/

Genes (53):
- AKT3 (AKT serine/threonine kinase 3)
- BATF (basic leucine zipper ATF-like transcription factor)
- BCL10 (BCL10 immune signaling adaptor)
- BTLA (B and T lymphocyte associated)
- CAMK4 (calcium/calmodulin dependent protein kinase IV)
- CARD11 (caspase recruitment domain family member 11)
- CD200 (CD200 molecule)
- CD244 (CD244 molecule)
- CD244A
- CD27 (CD27 molecule)
- CD28 (CD28 molecule)
- CD38 (CD38 molecule)
- CD4 (CD4 molecule)
- CD58 (CD58 molecule)
- CD6 (CD6 molecule)
- CD80 (CD80 molecule)
- CD86 (CD86 molecule)
- CRTAM (cytotoxic and regulatory T cell molecule)
- CSK (C-terminal Src kinase)
- CTLA4 (cytotoxic T-lymphocyte associated protein 4)
- DPP4 (dipeptidyl peptidase 4)
- DUSP5 (dual specificity phosphatase 5)
- FOS (Fos proto-oncogene, AP-1 transcription factor subunit)
- FOSB (FosB proto-oncogene, AP-1 transcription factor subunit)
- FOSL2 (FOS like 2, AP-1 transcription factor subunit)
- FYN (FYN proto-oncogene, Src family tyrosine kinase)
- GRAP (GRB2 related adaptor protein)
- ICOS (inducible T cell costimulator)
- IL2RA (interleukin 2 receptor subunit alpha)
- IL2RB (interleukin 2 receptor subunit beta)
- ITK (IL2 inducible T cell kinase)
- JUN (Jun proto-oncogene, AP-1 transcription factor subunit)
- JUND (JunD proto-oncogene, AP-1 transcription factor subunit)
- LAT (linker for activation of T cells)
- LCK (LCK proto-oncogene, Src family tyrosine kinase)
- LGALS3 (galectin 3)
- MALT1 (MALT1 paracaspase)
- MAPK14 (mitogen-activated protein kinase 14)
- NFKBIE (NFKB inhibitor epsilon)
- PAG1 (phosphoprotein membrane anchor with glycosphingolipid microdomains 1)
- PDCD1 (programmed cell death 1)
- PDK1 (pyruvate dehydrogenase kinase 1)
- PTPN4 (protein tyrosine phosphatase non-receptor type 4)
- RASGRP2 (RAS guanyl releasing protein 2)
- REL (REL proto-oncogene, NF-kB subunit)
- SIT1 (signaling threshold regulating transmembrane adaptor 1)
- SKAP1 (src kinase associated phosphoprotein 1)
- STIM1 (stromal interaction molecule 1)
- TNFRSF18 (TNF receptor superfamily member 18)
- TNFRSF4 (TNF receptor superfamily member 4)
- TNFRSF9 (TNF receptor superfamily member 9)
- TRAT1 (T cell receptor associated transmembrane adaptor 1)
- ZAP70 (zeta chain of T cell receptor associated protein kinase 70)

Study: PMC3696556
